Disease: malignant astrocytoma
Species: Homo sapiens
Database: Rat Genome Database disease ontology annotations
Description: A malignant glioma that is has material basis in astrocyte cells, a type of star-shaped glial cell, located in the brain and spinal cord.
Identifier: DOID:3069
Synonyms: astrocytic glioma; astrocytic gliomas; astrocytic tumor; astrocytoma; astrocytoma, no ICD-O subtype; astrocytomas
Parent terms: is a high grade glioma; is a cerebrum cancer
Child terms with annotated genes: infant-type hemispheric glioma (1); melanoma and neural system tumor syndrome (1); glioblastoma (168); anaplastic astrocytoma (13); childhood astrocytic tumor (1); cerebellar astrocytoma (1); pilocytic astrocytoma (20); fibrillary astrocytoma (1); astroblastoma (202); Adult Cerebral Astrocytoma (1)
Further genes annotated only to more specific terms: 316
Evidence codes: EXP inferred from experiment; IAGP association of genotype and phenotype; IDA direct assay; IEP expression pattern; ISO sequence orthology; ISS sequence or structural similarity

Genes annotated directly (61):
- NCOA3 (nuclear receptor coactivator 3): EXP from CTD PMID:24680642
- GSTP1 (glutathione S-transferase pi 1): susceptibility, IAGP PMID:12241105
- ATRX (ATRX chromatin remodeler): disease progression, IEP PMID:24810474 | severity, IEP PMID:23765250
- NOTCH1 (notch receptor 1): EXP from CTD PMID:21127729
- HIF1A (hypoxia inducible factor 1 subunit alpha): EXP from CTD PMID:15341671
- NF1 (neurofibromin 1): EXP from CTD PMID:20176786; IAGP from ClinVar PMID:25741868; IEP PMID:10931370; 1 more
- HRAS (HRas proto-oncogene, GTPase): ISS from MouseDO
- MIR155HG (MIR155 host gene): severity, IEP PMID:27764782
- AR (androgen receptor): EXP from CTD PMID:24680642
- TIAL1 (TIA1 cytotoxic granule associated RNA binding protein like 1): EXP from CTD PMID:27106762
- BST2 (bone marrow stromal cell antigen 2): severity, IEP PMID:21565182
- PTPN11 (protein tyrosine phosphatase non-receptor type 11): EXP from CTD PMID:23817572; IAGP from ClinVar PMID:15985475
- ESR1 (estrogen receptor 1): EXP from CTD PMID:24680642
- EPHA5 (EPH receptor A5): IAGP from ClinVar PMID:25741868
- AKT1 (AKT serine/threonine kinase 1): disease progression, IEP PMID:19240976
- NOTCH2 (notch receptor 2): EXP from CTD PMID:21127729
- LATS2 (large tumor suppressor kinase 2): EXP from CTD PMID:17049657
- HGF (hepatocyte growth factor): EXP from CTD PMID:11223164
- NEDD8 (NEDD8 ubiquitin like modifier): IEP PMID:12533840
- AGAP2-AS1 (AGAP2 antisense RNA 1): severity, IEP PMID:27764782
- G3BP1 (G3BP stress granule assembly factor 1): EXP from CTD PMID:27106762
- SLC7A5 (solute carrier family 7 member 5): disease progression, IEP PMID:16496379
- CADM2 (cell adhesion molecule 2): severity, IDA PMID:30816549
- DLL3 (delta like canonical Notch ligand 3): EXP from CTD PMID:21127729
- MAP2K3 (mitogen-activated protein kinase kinase 3): IEP PMID:17406030
- ANXA1 (annexin A1): IEP PMID:20133820
- AKT2 (AKT serine/threonine kinase 2): severity, IEP PMID:20167810
- NTRK2 (neurotrophic receptor tyrosine kinase 2): EXP from CTD PMID:23817572
- BAP1 (BRCA1 associated deubiquitinase 1): IAGP from ClinVar PMID:25741868
- CAMK2G (calcium/calmodulin dependent protein kinase II gamma): disease progression, IEP PMID:12937144
- GSTM1 (glutathione S-transferase mu 1): severity, IAGP PMID:12241105
- PCMT1 (protein-L-isoaspartate (D-aspartate) O-methyltransferase): IEP PMID:15857672
- ACVR1 (activin A receptor type 1): EXP from CTD PMID:24705250
- MMP9 (matrix metallopeptidase 9): EXP from CTD PMID:20188714
- MRE11 (MRE11 double strand break repair nuclease): severity, IEP PMID:17034947
- CHEK2 (checkpoint kinase 2): IAGP from ClinVar PMID:10617473
- BRD7 (bromodomain containing 7): severity, IEP PMID:24404152
- NDRG1 (N-myc downstream regulated 1): EXP from CTD PMID:15341671
- IL16 (interleukin 16): IEP PMID:17221335
- CCND1 (cyclin D1): severity, IEP PMID:10419598
- FGFR1 (fibroblast growth factor receptor 1): EXP from CTD PMID:23817572; IAGP from ClinVar
- SMARCE1 (SWI/SNF related BAF chromatin remodeling complex subunit E1): IAGP from ClinVar
- ESR2 (estrogen receptor 2): EXP from CTD PMID:24680642
- MMP3 (matrix metallopeptidase 3): EXP from CTD PMID:20188714
- ADGRB1 (adhesion G protein-coupled receptor B1): severity, IEP PMID:23761815
- KMT2D (lysine methyltransferase 2D): IAGP from ClinVar PMID:25741868
- TPT1-AS1 (TPT1 antisense RNA 1): severity, IEP PMID:27764782
- FUBP1 (far upstream element binding protein 1): IEP PMID:32481602
- HEY2 (hes related family bHLH transcription factor with YRPW motif 2): EXP from CTD PMID:21127729
- MET (MET proto-oncogene, receptor tyrosine kinase): EXP from CTD PMID:11223164
- ATM (ATM serine/threonine kinase): IAGP from ClinVar PMID:10817650
- LATS1 (large tumor suppressor kinase 1): EXP from CTD PMID:17049657
- AKT3 (AKT serine/threonine kinase 3): severity, IEP PMID:20167810
- TP53 (tumor protein p53): ISO from CTD PMID:20176786 | susceptibility, ISO PMID:24038521
- LINC01198 (long independently transcribed non-coding RNA 1198): severity, IEP PMID:27764782
- BRAF (B-Raf proto-oncogene, serine/threonine kinase): EXP from CTD PMID:23817572; IAGP PMID:19794125 | onset, IAGP PMID:25346165
- KRAS (KRas proto-oncogene, GTPase): EXP from CTD PMID:23817572; IAGP PMID:16247081 | susceptibility, ISO PMID:24038521
- ARID1B (AT-rich interaction domain 1B): IAGP from ClinVar PMID:25741868
- KIAA1549 (KIAA1549): EXP from CTD PMID:23817572
- HEY1 (hes related family bHLH transcription factor with YRPW motif 1): EXP from CTD PMID:21127729
- DOK2 (docking protein 2): disease progression, IEP PMID:27975172
